# PMC2948663__F1

Organism: Homo sapiens
Source: Harmonizome dataset PFOCR Pathway Figure Associations 2023
Set type: pathway

Molecular and genetic events in mammalian sex determination and differentiation (Pathway Figure Optical Character Recognition, )

Genes (17):
- GATA4 (GATA binding protein 4)
- FGF9 (fibroblast growth factor 9)
- NR5A1 (nuclear receptor subfamily 5 group A member 1)
- EMX2 (empty spiracles homeobox 2)
- AMH (anti-Mullerian hormone)
- WNT4 (Wnt family member 4)
- RSPO1 (R-spondin 1)
- FOXL2 (forkhead box L2)
- DHH (desert hedgehog signaling molecule)
- SRY (sex determining region Y)
- DMRT1 (doublesex and mab-3 related transcription factor 1)
- CBX2 (chromobox 2)
- PTGDS (prostaglandin D2 synthase)
- SOX9 (SRY-box transcription factor 9)
- PBX1 (PBX homeobox 1)
- WT1 (WT1 transcription factor)
- LHX9 (LIM homeobox 9)

Study: PMC2948663
Link: https://pfocr.wikipathways.org/figures/PMC2948663__F1.html
